Organism: Drosophila melanogaster
Source: FlyBase gene groups

Members (2):
- hbs (hibris)
- kirre (kin of irre)

Gene group: Hbs-kirre cell adhesion complex (HK-CAM)
Identifier: FBgg0001976
Parent terms: subgroup of Irm adhesion complexes (IRM-CAM)
